OCRL
Homo sapiens, Enrichr library BioPlex 2017

Set type: proteins that physically interact with the named protein or belong to its complex
Resource: http://bioplex.hms.harvard.edu/

Genes (13):
- PAK2 (p21 (RAC1) activated kinase 2)
- INPP5B (inositol polyphosphate-5-phosphatase B)
- RAB6A (RAB6A, member RAS oncogene family)
- AP2A1 (adaptor related protein complex 2 subunit alpha 1)
- PHETA1 (PH domain containing endocytic trafficking adaptor 1)
- IL1R2 (interleukin 1 receptor type 2)
- PHAF1 (phagophore assembly factor 1)
- PHETA2 (PH domain containing endocytic trafficking adaptor 2)
- PCBP3 (poly(rC) binding protein 3)
- SNX21 (sorting nexin family member 21)
- TPCN2 (two pore segment channel 2)
- RAB6B (RAB6B, member RAS oncogene family)
- PLEKHJ1 (pleckstrin homology domain containing J1)
